Organism: Drosophila melanogaster
Source: FlyBase gene groups

Members (2):
- PolQ (DNA polymerase theta)
- Irbp (Inverted repeat-binding protein)

Gene group: 5'-deoxyribose-5-phosphate lyases (5D5PLYA)
Identifier: FBgg0000876
Parent terms: subgroup of Carbon-oxygen lyases (COLYA)
